# Goblet cell, Airway

Organism: Homo sapiens
Source: CellMarker 2.0
Tissue: Airway
Condition: normal

Marker genes (4):
- EPCAM (epithelial cell adhesion molecule): experiment (PMID 33765436)
- KRT78 (keratin 78): experiment (PMID 33765436)
- MUC5B (mucin 5B, oligomeric mucus/gel-forming): experiment (PMID 33765436)
- SCGB1A1 (secretoglobin family 1A member 1): experiment (PMID 33765436)

Cell Ontology: CL:0000160
Papers: Longitudinal profiling of respiratory and systemic immune responses reveals myeloid cell-driven lung inflammation in severe COVID-19. Immunity 2021 (PMID 33765436)
